Set: spherical high-density lipoprotein particle
Species: Homo sapiens
Database: Harmonizome dataset COMPARTMENTS Text-mining Protein Localization Evidence Scores
Description: A mature high-density lipoprotein (HDL) particle, converted from discoidal HDL particles following the esterification of cholesterol in the particle by phosphatidylcholine-sterol O-acyltransferase (lecithin cholesterol acyltransferase; LCAT). (Gene Ontology, GO_0034366)
Set type: cellular component
Association: protein-cellular component associations from automated text-mining of biomedical literature
Measurement: association by text-mining

Genes (22):
LPA LCAT ABCA1 APOA1 PLTP ABCG1 APOA2 CETP SPINK5 SCARB1 APOE GPIHBP1 ABCG4 APOC1 CMA1 ADH5 ABCG5 APOB LPL TMPRSS15 APOH USF1
